GO Molecular Function Annotations 2015
Organism: Homo sapiens
Source: Harmonizome

## 6,7-dihydropteridine reductase activity
Catalysis of the reaction: NADP+ + 5,6,7,8-tetrahydropteridine = NADPH + H+ + 6,7-dihydropteridine. (Gene Ontology, GO_0004155)
Genes: QDPR

## deoxyribonucleoside 5'-monophosphate n-glycosidase activity
Catalysis of the reaction: a deoxyribonucleoside 5'-monophosphate + H2O = deoxyribose 5-monophosphate + a purine or pyrimidine base. (Gene Ontology, GO_0070694)
Genes: DNPH1

## natriuretic peptide receptor activity
Combining with a natriuretic peptide and transmitting the signal to initiate a change in cell activity. (Gene Ontology, GO_0016941)
Genes: NPR1, NPR2, NPR3

## protein antigen binding
Interacting selectively and non-covalently with a protein antigen. (Gene Ontology, GO_1990405)
Genes: KLRC1, KLRC2, KLRD1

## melatonin receptor activity
Combining with melatonin, N-acetyl-5-methoxytryptamine, to initiate a change in cell activity. Melatonin is a neuroendocrine substance that stimulates the aggregation of melanosomes in melanophores, thus lightening the skin. (Gene Ontology, GO_0008502)
Genes: GPR50, MTNR1A, MTNR1B

## c5a anaphylatoxin receptor activity
Combining with anaphylatoxin C5a to initiate a change in cell activity. (Gene Ontology, GO_0004944)
Genes: C5AR1, C5AR2

## 2,4-dienoyl-coa reductase (nadph) activity
Catalysis of the reaction: trans-2,3-didehydroacyl-CoA + NADP+ = trans,trans-2,3,4,5-tetradehydroacyl-CoA + NADPH + H+. (Gene Ontology, GO_0008670)
Genes: DECR1, DECR2, PECR

## protein c-terminal carboxyl o-methyltransferase activity
Catalysis of the transfer of a methyl group to the oxygen atom of a carboxyl group at the C-terminal of a protein. (Gene Ontology, GO_0003880)
Genes: ICMT, LCMT1

## bloc-2 complex binding
Interacting selectively and non-covalently with a BLOC-2 complex, a protein complex required for the biogenesis of specialized organelles of the endosomal-lysosomal system, such as melanosomes and platelet dense granules. (Gene Ontology, GO_0036461)
Genes: RAB32, RAB38

## succinate-coa ligase activity
Catalysis of the reaction: succinate + CoA + nucleotide triphosphate = nucleotide diphosphate + phosphate + succinyl-CoA. (Gene Ontology, GO_0004774)
Genes: ACLY, SUCLA2, SUCLG1, SUCLG2

## pyrimidine- and adenine-specific:sodium symporter activity
Catalysis of the transfer of a solute or solutes from one side of a membrane to the other according to the reaction: (pyrimidine nucleoside or adenine)(out) + Na+(out) = (pyrimidine nucleoside or adenine)(in) + Na+(in). (Gene Ontology, GO_0015389)
Genes: SLC28A3

## s-methyl-5-thioadenosine phosphorylase activity
Catalysis of the reaction: 5'-methylthioadenosine + phosphate = adenine + 5-methylthio-D-ribose 1-phosphate. (Gene Ontology, GO_0017061)
Genes: MTAP

## sumo polymer binding
Interacting selectively and non-covalently with a polymer of the small ubiquitin-like protein SUMO. (Gene Ontology, GO_0032184)
Genes: CASP8AP2, RNF111, RNF4, SIMC1, SOBP

## arachidonic acid 14,15-epoxygenase activity
Catalysis of an NADPH- and oxygen-dependent reaction that converts arachidonic acid to cis-14,15-epoxyeicosatrienoic acid. (Gene Ontology, GO_0008404)
Genes: CYP2J2

## hypoxanthine phosphoribosyltransferase activity
Catalysis of the reaction: IMP + diphosphate = hypoxanthine + 5-phospho-alpha-D-ribose 1-diphosphate. (Gene Ontology, GO_0004422)
Genes: HPRT1, PRTFDC1

## inorganic diphosphatase activity
Catalysis of the reaction: diphosphate + H(2)O = H(+) + 2 phosphate. (Gene Ontology, GO_0004427)
Genes: LHPP, PPA1, PPA2, PRUNE1

## exo-alpha-(2->6)-sialidase activity
Catalysis of the hydrolysis of alpha-(2->6)-glycosidic linkages of terminal sialic residues in substrates. (Gene Ontology, GO_0052795)
Genes: NEU1, NEU2, NEU3, NEU4

## apolipoprotein a-i receptor activity
Combining with apolipoprotein A-I and transmitting the signal from one side of the membrane to the other to initiate a change in cell activity. (Gene Ontology, GO_0034188)
Genes: ABCA1, ABCA7

## 3'-flap endonuclease activity
Catalysis of the cleavage of a 3' flap structure in DNA, but not other DNA structures; processes the 3' ends of Okazaki fragments in lagging strand DNA synthesis. (Gene Ontology, GO_0048257)
Genes: MUS81, SLX4

## monovalent anion:sodium symporter activity
Catalysis of the transfer of a solute or solutes from one side of a membrane to the other according to the reaction: monovalent anion(out) + Na+(out) = monovalent anion(in) + Na+(in). (Gene Ontology, GO_0015373)
Genes: SLC5A5

## peptidyl-asparagine 3-dioxygenase activity
Catalysis of the reaction: peptidyl L-asparagine + 2-oxoglutarate + O2 = peptidyl 3-hydroxy-L-asparagine + succinate + CO2. (Gene Ontology, GO_0036140)
Genes: HIF1AN

## flavin-linked sulfhydryl oxidase activity
Catalysis of the formation of disulfide bridges. (Gene Ontology, GO_0016971)
Genes: QSOX1

## peptidyl-dipeptidase activity
Catalysis of the release of C-terminal dipeptides from a polypeptide chain. (Gene Ontology, GO_0008241)
Genes: ACE, ACE2, CLTRN

## chondroitin sulfotransferase activity
Catalysis of the reaction: 3'-phosphoadenosine 5'-phosphosulfate + chondroitin = adenosine 3',5'-bisphosphate + chondroitin sulfate. (Gene Ontology, GO_0034481)
Genes: CHST11, CHST12, CHST13, CHST3, CHST7

## malonyl-coa synthetase activity
Catalysis of the reaction: malonate + ATP + coenzyme A = malonyl-CoA + AMP + diphosphate. (Gene Ontology, GO_0090409)
Genes: ACSF3

## trna (guanine(37)-n(1))-methyltransferase activity
Catalysis of the reaction: S-adenosyl-L-methionine + guanine(37) in tRNA = N(1)-methylguanine(37) in tRNA + S-adenosyl-L-homocysteine. (Gene Ontology, GO_0052906)
Genes: TRMT5

## protein methylesterase activity
Catalysis of the reaction: protein amino acid methyl ester + H2O = protein amino acid + methanol. (Gene Ontology, GO_0051723)
Genes: PPME1

## thyrotropin-releasing hormone receptor binding
Interacting selectively and non-covalently with a receptor for thyrotropin-releasing hormone, a tripeptide hormone that is produced by the hypothalamus and stimulates the release of thyroid-stimulating hormone (TSH) and prolactin by the anterior pituitary. (Gene Ontology, GO_0031531)
Genes: PSMC5

## dihydrocoumarin hydrolase activity
Catalysis of the reaction: 3,4-dihydrocoumarin + H(2)O = 3-(2-hydroxyphenyl)propanoate + H(+). (Gene Ontology, GO_0047856)
Genes: PON3

## cholesterol 24-hydroxylase activity
Catalysis of the reaction: cholesterol + H(+) + NADPH + O(2) = (24S)-24-hydroxycholesterol + H(2)O + NADP(+). (Gene Ontology, GO_0033781)
Genes: CYP46A1

